Phenotype: increased protein localization to chromatin at MCB promoters during cellular response to hydroxyurea
Species: Schizosaccharomyces pombe
Database: PomBase single-locus phenotype annotations
Description: A cell phenotype observed in the vegetative growth phase of the life cycle in which the localization of a protein to chromatin at promoters that contain MCB sites is increased during a cellular response to hydroxyurea.
Identifier: FYPO:0002977
Synonyms: increased protein localisation to chromatin at MCB promoters during cellular response to hydroxyurea; increased protein localization to chromatin at MCB promoters during cellular response to HU; increased protein localization to chromatin at MCB promoters during cellular response to hydroxyurea during vegetative growth; increased protein localization to chromatin at MCB-containing promoters during cellular response to hydroxyurea
Parent terms: is a increased protein localization to chromatin at MCB promoters during vegetative growth; is a increased protein localization to chromatin during cellular response to hydroxyurea

Genes whose perturbation gives this phenotype (1):
- rad3 (ATR checkpoint kinase Rad3): rad3delta (deletion, Chromatin immunoprecipitation experiment) PMID:24006488
